# Short Stature with Nonspecific Skeletal Abnormalities 1

Organism: Homo sapiens
Source: Rat Genome Database disease ontology annotations
Evidence codes: IAGP association of genotype and phenotype

Genes annotated directly (2):
- SLC16A13 (solute carrier family 16 member 13): IAGP from ClinVar PMID:25741868
- NPR2 (natriuretic peptide receptor 2): IAGP from ClinVar; IAGP from OMIM; IAGP from ClinVar PMID:15146390; 3 more

Identifier: DOID:9001915
Synonyms: SNSK1
Parent terms: is a Short stature with nonspecific skeletal abnormalities
